# phosphatidylinositol-3-phosphate binding

Organism: Caenorhabditis elegans
Source: Gene Ontology annotations
Aspect: molecular function
Evidence codes: IBA biological aspect of ancestor; IDA direct assay; IEA electronic annotation; IMP mutant phenotype; ISS sequence or structural similarity

Binding to phosphatidylinositol-3-phosphate, a derivative of phosphatidylinositol in which the inositol ring is phosphorylated at the 3' position.

Genes annotated directly (10):
- aka-1 (FYVE-type domain-containing protein): enables, ISS PMID:16873553
- atg-18 (Autophagy-related protein 18): enables, IDA PMID:21802374; IBA
- eea-1 (FYVE-type domain-containing protein): enables, IMP PMID:11927551; ISS PMID:16873553
- epg-6 (Ectopic P granules protein 6): enables, IDA PMID:21802374; IBA
- hgrs-1 (Hepatocyte growth factor-regulated tyrosine kinase substrate): enables, ISS PMID:16873553
- lst-2 (Lateral signaling target protein 2): enables, ISS PMID:16873553
- snx-27 (Sorting nexin-27): enables, IEA
- vps-36 (Vacuolar protein-sorting-associated protein 36): enables, IEA
- wdfy-2 (WD repeat and FYVE domain-containing protein 2): enables, ISS PMID:16873553
- ZK632.12 (uncharacterized protein): enables, ISS PMID:16873553

Genes annotated directly: enables, IBA (5):
snx-3, zfyv-19, F55D12.2, bbs-5, atg-2

Identifier: GO:0032266
Synonyms: phosphatidylinositol 3-phosphate binding; PtdIns-3-P binding
Parent terms: is a phosphatidylinositol phosphate binding
